GO term: TAP complex binding
Species: Danio rerio
Database: Gene Ontology annotations
Description: Binding to a TAP complex.
Identifier: GO:0062061
Parent terms: is a protein-containing complex binding
Aspect: molecular function
Evidence codes: IBA biological aspect of ancestor

Genes annotated directly (1):
- tapbpl (TAP binding protein like): enables, IBA
